Set: Tucker syndrome
Species: Homo sapiens
Database: Enrichr library Rare Diseases GeneRIF ARCHS4 Predictions
Set type: genes associated with a disease
Resource: https://www.ncbi.nlm.nih.gov/gene/about-generif

Genes (199):
TAF5L, TNS3, NUP205, TRIP10, BAG2, ADCY3, MAPKAP1, VWA8, PRDX6, AFG3L2, RIC1, TPM4, CSE1L, SLC4A2, SLC27A4, MAFG, SEPTIN10, ZCCHC24, HADHB, LRRC59, HSPB6, LONP1, ADAM9, FXR1, SHCBP1,
TPM2, ATP13A3, FSTL1, UBE2Q1, IPO5, MELK, EFEMP2, SYDE1, YWHAG, ICMT, GBE1, ACO1, PI4K2B, EXT1, MFN2, ARHGAP11A, CLTC, PXDC1, DEPDC1, CLUH, RAI14, HNRNPU, BTBD1, KIFC1, GATA4,
ANO6, HSPB2-C11orf52, KIF1C, BUB1B, VCL, ZFP91, LATS2, RRAS2, ALYREF, RYK, SH3PXD2A, FRMD6, USP12, ANXA5, G3BP1, MYO1C, KIRREL1, PHOX2A, TNPO1, MAP4, SACS, ARHGAP31, TUBB6, KPNA4, TRIO,
DENND5A, CYTH3, TOPBP1, CALU, AC013461.1, PANK3, KIF20A, DHFR, NT5DC2, PRKDC, KLHL41, FAH, EPB41L2, MYBL2, SPCS3, DLST, UBE3C, NCAPG, ABL1, INPP5A, E2F1, STRN, CAVIN1, ETF1, NUP153,
TBX18, ATP2A2, SASH1, NSD2, NAA50, LHFPL2, HAND2, AMOTL1, GNG12, PRC1, RHOQ, TRIP12, HSDL2, SMC4, LAMC1, NDST1, TMPO, NRK, PABPC4, ARHGEF11, ITGA7, CYFIP1, CLCN5, YBX1, PGM1,
UAP1, TEX2, SENP3, MTPN, PLK4, CLIC4, SIK2, IPO7, CLMP, CARM1, SPAG5, HS2ST1, PTPN11, BCAR1, PDE4DIP, FAM168B, ASPM, TEAD1, AIFM2, KHSRP, FBN1, RAD23B, BMP2K, DLAT, ZDHHC5,
NFE2L1, INCENP, XPO1, ADPRHL1, LARP1, PRKACA, RRM1, UBA2, KIF13A, UBE2E1, CDKN2C, FANCI, POFUT1, TMED5, PPIF, MAST2, LMNB2, CYP26B1, KPNB1, ATPAF1, FERMT2, SETD7, PI4K2A, TPX2, ISOC2,
CDC42BPB, ANLN, TIMP2, PC, CCT5, LAMP1, WWC2, PMP22, MRAS, BPNT2, SLC12A4, TFDP1, FUBP3, NCAPG2, CKAP5, PLEKHM2, PICALM, STT3B, ALAS1, ZNF282, LACTB, PALM2AKAP2, TCF19, CCNA2
